nucleoside phosphate metabolic process (GO:0006753)
Mus musculus, miEAA, GO Annotations indirect mature

microRNAs (4):
- mmu-miR-3089-5p
- mmu-miR-1901
- mmu-miR-742-3p
- mmu-miR-5106
